Organism: Homo sapiens
Source: miEAA, NPInter mature

microRNAs (2):
hsa-miR-331-3p, hsa-miR-149-3p

microRNA set: P3H3
